Organism: Homo sapiens
Source: miEAA, NPInter mature

microRNAs (30):
- hsa-miR-16-1-3p
- hsa-miR-302f
- hsa-miR-186-3p
- hsa-miR-30b-3p
- hsa-miR-15b-3p
- hsa-miR-424-3p
- hsa-miR-33a-3p
- hsa-miR-200c-3p
- hsa-miR-411-3p
- hsa-miR-126-3p
- hsa-miR-374c-5p
- hsa-miR-655-3p
- hsa-miR-374a-3p
- hsa-miR-6838-5p
- hsa-miR-30a-3p
- hsa-miR-670-3p
- hsa-miR-570-3p
- hsa-miR-30e-3p
- hsa-miR-137-3p
- hsa-miR-30c-1-3p
- hsa-miR-510-5p
- hsa-miR-4307
- hsa-miR-193b-3p
- hsa-miR-4301
- hsa-miR-497-3p
- hsa-miR-30d-3p
- hsa-miR-195-3p
- hsa-miR-200b-3p
- hsa-miR-429
- hsa-miR-15a-3p

microRNA set: MIB1
